# T-Cell Prolymphocytic Leukemia

Organism: Homo sapiens
Source: DisGeNET, all sources
Class: Neoplastic Process

Score 0.3 or more (2):
ATM STAT5B

Score 0.1 to 0.3 (4):
MTCP1 TCL1A TCL1B C11orf65

Score below 0.1, mostly text-mined (46):
- JAK3 (Janus kinase 3)
- SOAT1 (sterol O-acyltransferase 1)
- CD52 (CD52 molecule)
- MYC (MYC proto-oncogene, bHLH transcription factor)
- ALK (ALK receptor tyrosine kinase)
- BCL2 (BCL2 apoptosis regulator)
- IL2RA (interleukin 2 receptor subunit alpha)
- NOS1 (nitric oxide synthase 1)
- NOS2 (nitric oxide synthase 2)
- STAT3 (signal transducer and activator of transcription 3)
- TRA (T cell receptor alpha locus)
- TP53 (tumor protein p53)
- ABL1 (ABL proto-oncogene 1, non-receptor tyrosine kinase)
- BAAT (bile acid-CoA:amino acid N-acyltransferase)
- MS4A1 (membrane spanning 4-domains A1)
- TNFRSF8 (TNF receptor superfamily member 8)
- CD38 (CD38 molecule)
- CDKN1B (cyclin dependent kinase inhibitor 1B)
- DNTT (DNA nucleotidylexotransferase)
- EZH2 (enhancer of zeste 2 polycomb repressive complex 2 subunit)
- ID2 (inhibitor of DNA binding 2)
- IL2RG (interleukin 2 receptor subunit gamma)
- IRS1 (insulin receptor substrate 1)
- JAK1 (Janus kinase 1)
- KLRB1 (killer cell lectin like receptor B1)
- NOTCH1 (notch receptor 1)
- ABCB1 (ATP binding cassette subfamily B member 1)
- S100A1 (S100 calcium binding protein A1)
- S100B (S100 calcium binding protein B)
- SELL (selectin L)
- TRB (T cell receptor beta locus)
- TRD (T cell receptor delta locus)
- VEGFA (vascular endothelial growth factor A)
- PRDM2 (PR/SET domain 2)
- CLLS2 (Disrupted in B-cell neoplasia)
- BCL10 (BCL10 immune signaling adaptor)
- HERC2 (HECT and RLD domain containing E3 ubiquitin protein ligase 2)
- HERC1 (HECT and RLD domain containing E3 ubiquitin protein ligase family member 1)
- SEPTIN9 (septin 9)
- TBC1D9 (TBC1 domain family member 9)
- SULF1 (sulfatase 1)
- SAMHD1 (SAM and HD domain containing deoxynucleoside triphosphate triphosphohydrolase 1)
- TRAV29DV5 (T cell receptor alpha variable 29/delta variable 5)
- TRAJ60 (T cell receptor alpha joining 60 (pseudogene))
- TRAC (T cell receptor alpha constant)
- SULF2 (sulfatase 2)

UMLS: C2363142
